# RNA catabolic process

Organism: Sus scrofa
Source: Gene Ontology annotations
Aspect: biological process
Evidence codes: IBA biological aspect of ancestor; IEA electronic annotation

The chemical reactions and pathways resulting in the breakdown of RNA, ribonucleic acid, one of the two main type of nucleic acid, consisting of a long, unbranched macromolecule formed from ribonucleotides joined in 3',5'-phosphodiester linkage.

Genes annotated directly (6):
- DBR1 (debranching RNA lariats 1): involved in, IBA
- RNASEH2C (ribonuclease H2 subunit C): involved in, IEA; IBA
- ISG20 (interferon stimulated exonuclease gene 20): involved in, IBA; IEA
- MTREX (Mtr4 exosome RNA helicase): involved in, IEA; IBA
- RNASEH2B (ribonuclease H2 subunit B): involved in, IBA; IEA
- RNASET2 (ribonuclease T2): involved in, IBA; IEA

Genes annotated directly: involved in, IEA (21):
DIS3, DIS3L, EXOSC6, EXOSC8, SKIC3, EXOSC1, PNPT1, SIDT2, TENT4A, EXOSC9, EXOSC4, NCBP1, EXOSC2, LOC110258617, TENT4B, PARN, SUPV3L1, SKIC2, EXOSC3, RNASEH2A, DIS3L2

Further genes annotated to more specific terms (118):
- METTL16 (methyltransferase 16, RNA N6-adenosine)
- SMG5 (SMG5 nonsense mediated mRNA decay factor)
- CNOT6 (CCR4-NOT transcription complex subunit 6)
- DXO (decapping exoribonuclease)
- PNRC1 (proline rich nuclear receptor coactivator 1)
- LIN28B (lin-28 homolog B)
- UPF3A (UPF3A regulator of nonsense mediated mRNA decay)
- PPP2CA (protein phosphatase 2 catalytic subunit alpha)
- XRN1 (5'-3' exoribonuclease 1)
- RC3H1 (ring finger and CCCH-type domains 1)
- YTHDF2 (YTH N6-methyladenosine RNA binding protein F2)
- ERN2 (endoplasmic reticulum to nucleus signaling 2)
- CNOT10 (CCR4-NOT transcription complex subunit 10)
- TRNT1 (tRNA nucleotidyl transferase 1)
- RBM8A (RNA binding motif protein 8A)
- A0A8D0P6A0
- A0A8W4FAS7
- INTS8 (integrator complex subunit 8)
- PNLDC1 (PARN like ribonuclease domain containing exonuclease 1)
- NUDT16 (nudix hydrolase 16)
- HNRNPM (heterogeneous nuclear ribonucleoprotein M)
- INTS6 (integrator complex subunit 6)
- INTS12 (integrator complex subunit 12)
- INTS15 (integrator complex subunit 15)
- MTPAP (mitochondrial poly(A) polymerase)
- DCP1B (decapping mRNA 1B)
- NBAS (NBAS subunit of NRZ tethering complex)
- PAN2 (poly(A) specific ribonuclease subunit PAN2)
- EDC4 (enhancer of mRNA decapping 4)
- UPF3B (UPF3B regulator of nonsense mediated mRNA decay)
- TESK1 (testis associated actin remodelling kinase 1)
- UPF2 (UPF2 regulator of nonsense mediated mRNA decay)
- SND1 (staphylococcal nuclease and tudor domain containing 1)
- SMG1 (SMG1 nonsense mediated mRNA decay associated PI3K related kinase)
- CNOT9 (CCR4-NOT transcription complex subunit 9)
- MAGOHB (mago homolog B, exon junction complex subunit)
- PATL1 (PAT1 homolog 1, processing body mRNA decay factor)
- LSM4 (LSM4 homolog, U6 small nuclear RNA and mRNA degradation associated)
- POP1 (POP1 homolog, ribonuclease P/MRP subunit)
- FEN1 (flap structure-specific endonuclease 1)
- RIOK3 (RIO kinase 3)
- THRAP3 (thyroid hormone receptor associated protein 3)
- N4BP2 (NEDD4 binding protein 2)
- ZPR1 (ZPR1 zinc finger)
- MRTO4 (MRT4 homolog, ribosome maturation factor)
- NSUN4 (NOP2/Sun RNA methyltransferase 4)
- RIDA (reactive intermediate imine deaminase A homolog)
- INTS11 (integrator complex subunit 11)
- LIN28A (lin-28 homolog A)
- INTS4 (integrator complex subunit 4)
- INTS10 (integrator complex subunit 10)
- NCBP2L
- SLFN14 (schlafen family member 14)
- INTS3 (integrator complex subunit 3)
- RC3H2 (ring finger and CCCH-type domains 2)
- REXO2 (RNA exonuclease 2)
- NBDY (negative regulator of P-body association)
- SMG6 (SMG6 nonsense mediated mRNA decay factor)
- WDR82 (WD repeat domain 82)
- PAN3 (poly(A) specific ribonuclease subunit PAN3)
- ZC3H4 (zinc finger CCCH-type containing 4)
- DNA2 (DNA replication helicase/nuclease 2)
- INTS2 (integrator complex subunit 2)
- CNOT1 (CCR4-NOT transcription complex subunit 1)
- TUT4 (terminal uridylyl transferase 4)
- NCBP2 (nuclear cap binding protein subunit 2)
- ZCCHC7 (zinc finger CCHC-type containing 7)
- DCP2 (decapping mRNA 2)
- CSDE1 (cold shock domain containing E1)
- NANOS2 (nanos C2HC-type zinc finger 2)
- EDC3 (enhancer of mRNA decapping 3)
- SAMD4B (sterile alpha motif domain containing 4B)
- SMG9 (SMG9 nonsense mediated mRNA decay factor)
- ANGEL2 (angel homolog 2)
- RNPS1 (RNA binding protein with serine rich domain 1)
- INTS14 (integrator complex subunit 14)
- INTS1 (integrator complex subunit 1)
- CTIF (cap binding complex dependent translation initiation factor)
- DHX34 (DExH-box helicase 34)
- HBS1L (HBS1 like translational GTPase)
- PNRC2 (proline rich nuclear receptor coactivator 2)
- LSM1 (LSM1 homolog, mRNA degradation associated)
- PPP2R1A (protein phosphatase 2 scaffold subunit Aalpha)
- PDE12 (phosphodiesterase 12)
- PYM1 (PYM homolog 1, exon junction complex associated factor)
- RBX1 (ring-box 1)
- PDE6C (phosphodiesterase 6C)
- SMG8 (SMG8 nonsense mediated mRNA decay factor)
- INTS7 (integrator complex subunit 7)
- MAGOH (mago homolog, exon junction complex subunit)
- TUT1 (terminal uridylyl transferase 1, U6 snRNA-specific)
- EIF4A3 (eukaryotic translation initiation factor 4A3)
- SSB (small RNA binding exonuclease protection factor La)
- CNOT3 (CCR4-NOT transcription complex subunit 3)
- UPF1 (UPF1 RNA helicase and ATPase)
- INTS5 (integrator complex subunit 5)
- ZFP36L1 (ZFP36 ring finger protein like 1)
- TRIR (telomerase RNA component interacting RNase)
- LSM7 (LSM7 homolog, U6 small nuclear RNA and mRNA degradation associated)
- NOCT (nocturnin)
- INTS13 (integrator complex subunit 13)
- DCPS (decapping enzyme, scavenger)
- PELO (pelota mRNA surveillance and ribosome rescue factor)
- DCP1A (decapping mRNA 1A)
- SPG11 (SPG11 vesicle trafficking associated, spatacsin)
- RNASEH1 (ribonuclease H1)
- XRN2 (5'-3' exoribonuclease 2)
- TENT2 (terminal nucleotidyltransferase 2)
- EXOSC7 (exosome component 7)
- ELOB (elongin B)
- PABPN1L (PABPN1 like, cytoplasmic)
- ARMC5 (armadillo repeat containing 5)
- ATM (ATM serine/threonine kinase)
- INTS9 (integrator complex subunit 9)
- SWT1 (SWT1 RNA endoribonuclease homolog)
- LOC110258923
- RNF10 (ring finger protein 10)
- ANGEL1 (angel homolog 1)

Identifier: GO:0006401
Synonyms: RNA breakdown; RNA catabolism; RNA degradation
Parent terms: is a RNA metabolic process; is a nucleic acid catabolic process
Child terms with annotated genes: RNA fragment catabolic process (1); mitochondrial RNA catabolic process (5); mRNA catabolic process (98); miRNA catabolic process (9); rRNA catabolic process (13); snRNA catabolic process (1); sno(s)RNA catabolic process (2); tRNA decay (8); DNA replication, removal of RNA primer (3); polyadenylation-dependent RNA catabolic process (2); RNA surveillance (40); CUT catabolic process (4); lncRNA catabolic process (2); pre-mRNA catabolic process (1)
